Organism: Drosophila melanogaster
Source: Alliance of Genome Resources curated wild-type expression

Genes expressed here (2):
- ap (apterous): (adult stage, in situ reporter) PMID:18403201
- ChAT (Choline acetyltransferase): (adult stage, in situ reporter) PMID:21120933

Structure: transmedullary neuron Tm24
Transmedullary wide-field neuron that terminates in lobula layers 4, 5 and 6 with both fine and bleb-type arborizations. It does not show any arborizations in the medulla (Morante and Desplan, 2008; Fischbach and Dittrich, 1989). It is a cholinergic neuron (Varija Raghu et al., 2011).
Identifier: FBbt:00003812
Synonyms: Li06; Tm24
Parent terms: is a wide field transmedullary neuron; is a adult cholinergic neuron
